Compound: CID 739615
Species: Homo sapiens
Database: DGIdb

Targets (8):
- SMN2 (survival of motor neuron 2, centromeric): DTC
- NPC1 (NPC intracellular cholesterol transporter 1): DTC
- RELA (RELA proto-oncogene, NF-kB subunit): DTC
- NFKB1 (nuclear factor kappa B subunit 1): DTC
- SMN1 (survival of motor neuron 1, telomeric): DTC
- NFKB2 (nuclear factor kappa B subunit 2): DTC
- TP53 (tumor protein p53): DTC
- ATAD5 (ATPase family AAA domain containing 5): DTC
